Structure: spinal cord meninges
Species: Mus musculus
Database: Alliance of Genome Resources curated wild-type expression
Identifier: EMAPA:17804
Parent terms: is a meninges; part of spinal cord
Child terms with annotated genes: spinal cord arachnoid mater (1); spinal cord dura mater (5); spinal cord pia mater (4)
Aspect: anatomical structure

Genes expressed here (136):
- Rassf2 (Ras association (RalGDS/AF-6) domain family member 2): (TS23, RNA in situ) PMID:21267068
- Adam12 (ADAM metallopeptidase domain 12): (TS23, RNA in situ) PMID:21267068
- Gjb2 (gap junction protein, beta 2): (TS23, RNA in situ) PMID:21267068
- Slc7a1 (solute carrier family 7 (cationic amino acid transporter, y+ system), member 1): (TS23, RNA in situ) PMID:21267068
- Slc1a5 (solute carrier family 1 (neutral amino acid transporter), member 5): (TS23, RNA in situ) PMID:21267068
- Lum (lumican): (TS23, RNA in situ) PMID:21267068
- Baalc (brain and acute leukemia, cytoplasmic): (TS26, immunohistochemistry) PMID:15749074
- Sh3tc1 (SH3 domain and tetratricopeptide repeats 1): (TS23, RNA in situ) PMID:21267068
- Cdh11 (cadherin 11): (TS22, RNA in situ) PMID:7750649
- Txnip (thioredoxin interacting protein): (TS23, RNA in situ) PMID:21267068
- Gja1 (gap junction protein, alpha 1): (TS21, RNA in situ) PMID:14613311
- Tfrc (transferrin receptor): (TS23, RNA in situ) PMID:21267068
- Cfh (complement component factor h): (TS23, RNA in situ) PMID:21267068
- Itgbl1 (integrin, beta-like 1): (TS23, RNA in situ) PMID:21267068
- Cldn11 (claudin 11): (TS23, RNA in situ) PMID:21267068
- Tgfb1 (transforming growth factor, beta 1): (TS21, immunohistochemistry) PMID:3320058
- Dach1 (dachshund family transcription factor 1): (TS23, RNA in situ) PMID:21267068
- Qki (quaking, KH domain containing RNA binding): (TS23, RNA in situ) PMID:21267068
- Odr4 (odr4 GPCR localization factor homolog): (TS23, RNA in situ) PMID:21267068
- Colec12 (collectin sub-family member 12): (TS23, RNA in situ) PMID:21267068
- Tcf7 (transcription factor 7, T cell specific): (TS21, RNA in situ) PMID:8223271
- Hmgcs2 (3-hydroxy-3-methylglutaryl-Coenzyme A synthase 2): (TS23, RNA in situ) PMID:21267068
- Arhgap11a (Rho GTPase activating protein 11A): (TS23, RNA in situ) PMID:21267068
- Esyt1 (extended synaptotagmin-like protein 1): (TS23, RNA in situ) PMID:21267068
- Fbln1 (fibulin 1): (TS22, RNA in situ) PMID:8850569; (TS23, RNA in situ) PMID:21267068
- Ngfr (nerve growth factor receptor (TNFR superfamily, member 16)): (TS23, RNA in situ) PMID:21267068
- Crabp2 (cellular retinoic acid binding protein II): (TS23, RNA in situ) PMID:21267068
- Rarb (retinoic acid receptor, beta): (TS21, RNA in situ) PMID:10842077
- Cped1 (cadherin-like and PC-esterase domain containing 1): (TS23, RNA in situ) PMID:21267068
- Parm1 (prostate androgen-regulated mucin-like protein 1): (TS23, RNA in situ) PMID:21267068
- Krit1 (KRIT1, ankyrin repeat containing): (TS26, RNA in situ) PMID:12204286
- Phlda1 (pleckstrin homology like domain, family A, member 1): (TS23, RNA in situ) PMID:21267068
- Col3a1 (collagen, type III, alpha 1): (TS23, RNA in situ) PMID:21267068
- Prdx6 (peroxiredoxin 6): (TS21, immunohistochemistry) PMID:25975898; (TS24, immunohistochemistry) PMID:25975898; 2 more
- Nes (nestin): (TS23, RNA in situ) PMID:21267068
- Svil (supervillin): (TS23, RNA in situ) PMID:21267068
- Slc39a8 (solute carrier family 39 (metal ion transporter), member 8): (TS23, RNA in situ) PMID:21267068
- Eogt (EGF domain specific O-linked N-acetylglucosamine transferase): (TS23, RNA in situ) PMID:21267068
- Ackr3 (atypical chemokine receptor 3): (TS23, RNA in situ) PMID:21267068
- Jcad (junctional cadherin 5 associated): (TS23, RNA in situ) PMID:21267068
- Itih5 (inter-alpha-trypsin inhibitor, heavy chain 5): (TS23, RNA in situ) PMID:21267068
- Mrc2 (mannose receptor, C type 2): (TS23, RNA in situ) PMID:21267068
- Tgm2 (transglutaminase 2, C polypeptide): (TS23, RNA in situ) PMID:21267068
- Brme1 (break repair meiotic recombinase recruitment factor 1): (TS23, RNA in situ) PMID:21267068
- Epb41l2 (erythrocyte membrane protein band 4.1 like 2): (TS23, RNA in situ) PMID:21267068
- Apod (apolipoprotein D): (TS23, RNA in situ) PMID:21267068
- Lamc3 (laminin gamma 3): (TS23, RNA in situ) PMID:21267068
- Cthrc1 (collagen triple helix repeat containing 1): (TS23, RNA in situ) PMID:21267068
- Slc6a20b (solute carrier family 6 (neurotransmitter transporter), member 20B): (TS23, RNA in situ) PMID:21267068
- Nedd4 (neural precursor cell expressed, developmentally down-regulated 4): (TS26, knock-in reporter) PMID:19345204; (TS21, knock-in reporter) PMID:19345204
- Lepr (leptin receptor): (TS23, RNA in situ) PMID:21267068
- Pf4 (platelet factor 4): (TS23, RNA in situ) PMID:21267068
- Ca13 (carbonic anhydrase 13): (TS23, RNA in situ) PMID:21267068
- Hmox1 (heme oxygenase 1): (TS23, RNA in situ) PMID:21267068
- Slc6a9 (solute carrier family 6 (neurotransmitter transporter, glycine), member 9): (TS23, RNA in situ) PMID:7891186; (TS23, RNA in situ) PMID:21267068
- Fmod (fibromodulin): (TS23, RNA in situ) PMID:21267068
- Anxa5 (annexin A5): (TS23, RNA in situ) PMID:21267068
- Vtn (vitronectin): (TS23, RNA in situ) PMID:21267068
- Ninj1 (ninjurin 1): (TS23, RNA in situ) PMID:21267068
- Serpinf1 (serine (or cysteine) peptidase inhibitor, clade F, member 1): (TS23, RNA in situ) PMID:21267068
- Atp1a2 (ATPase, Na+/K+ transporting, alpha 2 polypeptide): (TS24, RNA in situ) PMID:8203495
- Bcl2l10 (Bcl2-like 10): (TS23, RNA in situ) PMID:21267068
- Itgb5 (integrin beta 5): (TS26, RNA in situ) PMID:11936189
- Mtss2 (MTSS I-BAR domain containing 2): (TS23, RNA in situ) PMID:21267068
- Slc41a1 (solute carrier family 41, member 1): (TS23, RNA in situ) PMID:21267068
- Thbd (thrombomodulin): (TS23, RNA in situ) PMID:21267068
- Itih2 (inter-alpha trypsin inhibitor, heavy chain 2): (TS23, RNA in situ) PMID:21267068
- Foxc1 (forkhead box C1): (TS23, RNA in situ) PMID:21267068
- Smoc1 (SPARC related modular calcium binding 1): (TS23, RNA in situ) PMID:21267068
- Lamb1 (laminin B1): (TS23, RNA in situ) PMID:21267068
- Fbln2 (fibulin 2): (TS23, RNA in situ) PMID:21267068
- Col4a6 (collagen, type IV, alpha 6): (TS23, RNA in situ) PMID:21267068
- Tjp1 (tight junction protein 1): (TS23, RNA in situ) PMID:21267068
- Col4a5 (collagen, type IV, alpha 5): (TS23, RNA in situ) PMID:21267068
- Emp3 (epithelial membrane protein 3): (TS23, RNA in situ) PMID:21267068
- H1f10 (H1.10 linker histone): (TS23, RNA in situ) PMID:21267068
- Angptl4 (angiopoietin-like 4): (TS23, RNA in situ) PMID:21267068
- Gbp9 (guanylate-binding protein 9): (TS23, RNA in situ) PMID:21267068
- Wfdc1 (WAP four-disulfide core domain 1): (TS21, RNA in situ) PMID:39947419
- Osr1 (odd-skipped related transcription factor 1): (TS23, RNA in situ) PMID:21267068
- Agps (alkylglycerone phosphate synthase): (TS23, RNA in situ) PMID:21267068
- Slc3a2 (solute carrier family 3 (activators of dibasic and neutral amino acid transport), member 2): (TS23, RNA in situ) PMID:21267068
- Abhd1 (abhydrolase domain containing 1): (TS23, RNA in situ) PMID:21267068
- Tgfb2 (transforming growth factor, beta 2): (TS21, immunohistochemistry) PMID:1955457
- Arhgap29 (Rho GTPase activating protein 29): (TS23, RNA in situ) PMID:21267068
- Sned1 (sushi, nidogen and EGF-like domains 1): (TS23, RNA in situ) PMID:21267068
- Slc16a9 (solute carrier family 16 (monocarboxylic acid transporters), member 9): (TS23, RNA in situ) PMID:21267068
- Ccn4 (cellular communication network factor 4): (TS23, RNA in situ) PMID:21267068
- Slc2a1 (solute carrier family 2 (facilitated glucose transporter), member 1): (TS23, RNA in situ) PMID:21267068; (TS25, immunohistochemistry) PMID:7656423
- Rhoj (ras homolog family member J): (TS23, RNA in situ) PMID:21267068
- Loxl3 (lysyl oxidase-like 3): (TS22, immunohistochemistry) PMID:26307084
- Arl4a (ADP-ribosylation factor-like 4A): (TS23, RNA in situ) PMID:21267068
- Tnfrsf21 (tumor necrosis factor receptor superfamily, member 21): (TS23, RNA in situ) PMID:21267068
- Trmt1l (tRNA methyltransferase 1 like): (TS24, knock-in reporter) PMID:17198746
- Rab13 (RAB13, member RAS oncogene family): (TS23, RNA in situ) PMID:21267068
- Col18a1 (collagen, type XVIII, alpha 1): (TS23, RNA in situ) PMID:21267068
- Anpep (alanyl aminopeptidase, membrane): (TS23, RNA in situ) PMID:21267068
- Angptl2 (angiopoietin-like 2): (TS23, RNA in situ) PMID:21267068
- Matn2 (matrilin 2): (TS23, RNA in situ) PMID:21267068
- A2m (alpha-2-macroglobulin): (TS23, RNA in situ) PMID:21267068
- Cmbl (carboxymethylenebutenolidase homolog): (TS23, RNA in situ) PMID:21267068
- Tfpi (tissue factor pathway inhibitor): (TS23, RNA in situ) PMID:21267068
- Zic1 (zinc finger protein of the cerebellum 1): (TS23, RNA in situ) PMID:21267068
- Slc22a8 (solute carrier family 22 (organic anion transporter), member 8): (TS23, RNA in situ) PMID:21267068
- Slc22a2 (solute carrier family 22 (organic cation transporter), member 2): (TS23, RNA in situ) PMID:21267068
- Unc45a (unc-45 myosin chaperone A): (TS23, RNA in situ) PMID:21267068
- Gba1 (glucosylceramidase beta 1): (TS22, RNA in situ) PMID:11749048; (TS24, RNA in situ) PMID:11749048
- Cxcl16 (C-X-C motif chemokine ligand 16): (TS23, RNA in situ) PMID:21267068
- Lama1 (laminin, alpha 1): (TS23, RNA in situ) PMID:21267068
- Ccn2 (cellular communication network factor 2): (TS23, RNA in situ) PMID:21267068
- Fgfbp1 (fibroblast growth factor binding protein 1): (TS23, RNA in situ) PMID:21267068
- Rdh10 (retinol dehydrogenase 10 (all-trans)): (TS23, RNA in situ) PMID:21267068
- Slco1c1 (solute carrier organic anion transporter family, member 1c1): (TS23, RNA in situ) PMID:21267068
- Islr (immunoglobulin superfamily containing leucine-rich repeat): (TS23, RNA in situ) PMID:21267068
- Cd82 (CD82 antigen): (TS23, RNA in situ) PMID:21267068
- Clcn2 (chloride channel, voltage-sensitive 2): (TS23, RNA in situ) PMID:21267068
- Exoc3l (exocyst complex component 3-like): (TS23, RNA in situ) PMID:21267068
- Slc7a11 (solute carrier family 7 (cationic amino acid transporter, y+ system), member 11): (TS23, RNA in situ) PMID:21267068
- Lyve1 (lymphatic vessel endothelial hyaluronan receptor 1): (TS23, RNA in situ) PMID:21267068
- Cacng4 (calcium channel, voltage-dependent, gamma subunit 4): (TS23, RNA in situ) PMID:21267068
- Mmrn1 (multimerin 1): (TS23, RNA in situ) PMID:21267068
- Crispld1 (cysteine-rich secretory protein LCCL domain containing 1): (TS23, RNA in situ) PMID:21267068
- Axin2 (axin 2): (TS23, RNA in situ) PMID:21267068
- Stra6 (stimulated by retinoic acid gene 6): (TS23, RNA in situ) PMID:21267068
- Ttyh2 (tweety family member 2): (TS23, RNA in situ) PMID:21267068
- Tgfbr3 (transforming growth factor, beta receptor III): (TS23, RNA in situ) PMID:21267068
- Nid1 (nidogen 1): (TS23, RNA in situ) PMID:21267068
- Enpp2 (ectonucleotide pyrophosphatase/phosphodiesterase 2): (TS24, RNA in situ) PMID:10473125
- Edn1 (endothelin 1): (TS21, RNA in situ) PMID:8575440
- Usp22 (ubiquitin specific peptidase 22): (TS23, RNA in situ) PMID:21267068
- Bmp4 (bone morphogenetic protein 4): (TS23, RNA in situ) PMID:21267068
- Tex15 (testis expressed gene 15 meiosis and synapsis associated): (TS23, RNA in situ) PMID:21267068
- Slc6a13 (solute carrier family 6 (neurotransmitter transporter, GABA), member 13): (TS23, RNA in situ) PMID:21267068
- Zfp36l1 (zinc finger protein 36, C3H type-like 1): (TS23, RNA in situ) PMID:21267068
- Notch2 (notch 2): (TS23, RNA in situ) PMID:21267068
- Ntm (neurotrimin): (TS23, RNA in situ) PMID:21267068

Further genes annotated to more specific terms (5):
Nid2 Nppc Sema6a Slc4a10 Tgfbi
